Organism: Xenopus tropicalis
Source: Alliance of Genome Resources disease annotations
Evidence codes: IEA electronic annotation

Associated genes (99):
- rad21 (RAD21 cohesin complex component): marker via orthology, IEA based on RAD21 (Hsa)
- arid2 (AT-rich interaction domain 2): marker via orthology, IEA based on ARID2 (Hsa)
- mhc1-uba6 (major histocompatibility complex, class 1, UB alpha chain, subfamily 6, member 1): marker via orthology, IEA based on AZGP1 (Hsa)
- mhc1-uba12 (major histocompatibility complex, class 1, UB alpha chain, subfamily 12): marker via orthology, IEA based on AZGP1 (Hsa)
- jun (jun proto-oncogene): marker via orthology, IEA based on JUN (Hsa)
- agap2 (ArfGAP with GTPase domain, ankyrin repeat and PH domain 2): marker via orthology, IEA based on AGAP2 (Hsa)
- ctnnd1 (catenin delta 1): marker via orthology, IEA based on CTNND1 (Hsa)
- camk2n1 (calcium/calmodulin dependent protein kinase II inhibitor 1): marker via orthology, IEA based on CAMK2N1 (Hsa)
- atp6v1c1 (ATPase, H+ transporting, lysosomal 42kDa, V1 subunit C1): marker via orthology, IEA based on ATP6V1C1 (Hsa)
- il13ra2 (interleukin 13 receptor subunit alpha 2): marker via orthology, IEA based on IL13RA2 (Hsa)
- mhc1-uba4 (major histocompatibility complex, class 1, UB alpha chain, subfamily 4): marker via orthology, IEA based on AZGP1 (Hsa)
- ada (adenosine deaminase): marker via orthology, IEA based on ADA (Hsa)
- fat1 (FAT atypical cadherin 1): implicated via orthology, IEA based on FAT1 (Hsa)
- daxx (death-associated protein 6): implicated via orthology, IEA based on DAXX (Hsa)
- mhc1-uba1.2 (major histocompatibility complex, class 1, UB alpha chain, subfamily 1, member 2): marker via orthology, IEA based on AZGP1 (Hsa)
- sox2 (SRY-box 2): marker via orthology, IEA based on SOX2 (Hsa)
- LOC105946938 (interleukin-1 beta-like): marker via orthology, IEA based on Il1b (Rno)
- LOC101730710 (glutathione S-transferase P 1): marker via orthology, IEA based on GSTP1 (Hsa)
- ptpn13 (protein tyrosine phosphatase non-receptor type 13): marker via orthology, IEA based on PTPN13 (Hsa)
- mhc1-uba7.6 (major histocompatibility complex, class 1, UB alpha chain, subfamily 7, member 6): marker via orthology, IEA based on AZGP1 (Hsa)
- il1b (interleukin 1 beta): marker via orthology, IEA based on Il1b (Rno)
- serpine1 (serpin peptidase inhibitor, clade E (nexin, plasminogen activator inhibitor type 1), member 1): marker via orthology, IEA based on SERPINE1 (Hsa)
- mthfr (methylenetetrahydrofolate reductase (NAD(P)H)): implicated via orthology, IEA based on MTHFR (Hsa)
- tert (telomerase reverse transcriptase): implicated via orthology, IEA based on TERT (Hsa)
- kmt2d (lysine methyltransferase 2D): marker via orthology, IEA based on KMT2D (Hsa)
- mhc1-uba5 (major histocompatibility complex, class 1, UB alpha chain, subfamily 5): marker via orthology, IEA based on AZGP1 (Hsa)
- cdkn1a (cyclin-dependent kinase inhibitor 1A): implicated via orthology, IEA based on CDKN1A (Hsa) | marker via orthology, IEA based on CDKN1A (Hsa)
- skp2 (S-phase kinase-associated protein 2, E3 ubiquitin protein ligase): marker via orthology, IEA based on SKP2 (Hsa)
- wnt11 (Wnt family member 11): implicated via orthology, IEA based on WNT11 (Hsa)
- cyp1a1 (cytochrome P450 family 1 subfamily A member 1): implicated via orthology, IEA based on CYP1A1 (Hsa)
- gstm1 (glutathione S-transferase mu 1): implicated via orthology, IEA based on GSTM1 (Hsa)
- gsk3b (glycogen synthase kinase 3 beta): implicated via orthology, IEA based on GSK3B (Hsa)
- axin1 (axin 1): marker via orthology, IEA based on AXIN1 (Hsa)
- camk2n2 (calcium/calmodulin-dependent protein kinase II inhibitor 2): marker via orthology, IEA based on CAMK2N1 (Hsa)
- h2ax (H2A.X variant histone): marker via orthology, IEA based on H2AX (Hsa)
- il10 (interleukin 10): implicated via orthology, IEA based on IL10 (Hsa)
- ttr (transthyretin): marker via orthology, IEA based on TTR (Hsa)
- ccr2 (chemokine (C-C motif) receptor 2): implicated via orthology, IEA based on CCR2 (Hsa)
- rela (RELA proto-oncogene, NF-kB subunit): marker via orthology, IEA based on RELA (Hsa)
- mcph1 (microcephalin 1): marker via orthology, IEA based on MCPH1 (Hsa)
- cdh3 (cadherin 3): marker via orthology, IEA based on CDH1 (Hsa)
- birc5 (baculoviral IAP repeat containing 5): marker via orthology, IEA based on BIRC5 (Hsa)
- axin2 (axin 2): implicated via orthology, IEA based on AXIN2 (Hsa) | marker via orthology, IEA based on AXIN2 (Hsa)
- h2ax.2 (H2A.X variant histone, gene 2): marker via orthology, IEA based on H2AX (Hsa)
- birc2 (baculoviral IAP repeat containing 2): marker via orthology, IEA based on BIRC2 (Hsa), BIRC3 (Hsa); IEA based on BIRC3 (Hsa)
- egfr (epidermal growth factor receptor): marker via orthology, IEA based on EGFR (Hsa)
- cyp24a1 (cytochrome P450 family 24 subfamily A member 1): implicated via orthology, IEA based on CYP24A1 (Hsa)
- h2ac16 (H2A clustered histone 16): marker via orthology, IEA based on H2AX (Hsa)
- mhc1-uba13.3 (major histocompatibility complex, class 1, UB alpha chain, subfamily 13, member 3): marker via orthology, IEA based on AZGP1 (Hsa)
- slc7a5 (solute carrier family 7 member 5): marker via orthology, IEA based on SLC7A5 (Hsa)
- bcl2l1 (BCL2 like 1): marker via orthology, IEA based on BCL2L1 (Hsa)
- atm (ATM serine/threonine kinase): marker via orthology, IEA based on ATM (Hsa)
- mhc1-uba16.2 (major histocompatibility complex, class 1, UB alpha chain, subfamily 16 member 2): marker via orthology, IEA based on AZGP1 (Hsa)
- ptgis (prostaglandin I2 (prostacyclin) synthase): marker via orthology, IEA based on PTGIS (Hsa)
- tp53 (tumor protein p53): implicated via orthology, IEA based on TP53 (Hsa)
- gapdh (glyceraldehyde-3-phosphate dehydrogenase): marker via orthology, IEA based on Gapdh (Rno)
- mhc1-uaa (major histocompatibility complex, class I, UA alpha chain): marker via orthology, IEA based on AZGP1 (Hsa)
- ezh2 (enhancer of zeste 2 polycomb repressive complex 2 subunit): implicated via orthology, IEA based on EZH2 (Hsa) | marker via orthology, IEA based on EZH2 (Hsa)
- mhc1-uba13 (major histocompatibility complex, class 1, UB alpha chain, subfamily 13, member 1): marker via orthology, IEA based on AZGP1 (Hsa)
- erbb4 (erb-b2 receptor tyrosine kinase 4): marker via orthology, IEA based on ERBB4 (Hsa)
- naip (NLR family apoptosis inhibitory protein): marker via orthology, IEA based on NAIP (Hsa)
- aldh1a1 (aldehyde dehydrogenase 1 family member A1): marker via orthology, IEA based on ALDH1A1 (Hsa)
- clptm1l (CLPTM1-like): implicated via orthology, IEA based on CLPTM1L (Hsa)
- pten (phosphatase and tensin homolog): marker via orthology, IEA based on PTEN (Hsa)
- erbb2 (erb-b2 receptor tyrosine kinase 2): marker via orthology, IEA based on ERBB2 (Hsa)
- dock6 (dedicator of cytokinesis 6): marker via orthology, IEA based on DOCK6 (Hsa)
- fgfr3 (fibroblast growth factor receptor 3 (achondroplasia, thanatophoric dwarfism)): implicated via orthology, IEA based on FGFR3 (Hsa)
- prdx2 (peroxiredoxin 2): marker via orthology, IEA based on PRDX2 (Hsa)
- fosl2 (FOS-like antigen 2): marker via orthology, IEA based on FOSL2 (Hsa)
- calr (calreticulin): marker via orthology, IEA based on CALR (Hsa)
- flt3 (fms related tyrosine kinase 3): marker via orthology, IEA based on FLT3 (Hsa)
- naip.2 (NLR family apoptosis inhibitory protein gene 2): marker via orthology, IEA based on NAIP (Hsa)
- cdh1 (cadherin 1, type 1): marker via orthology, IEA based on CDH1 (Hsa)
- abl1 (ABL proto-oncogene 1, non-receptor tyrosine kinase): implicated via orthology, IEA based on ABL1 (Hsa)
- cbx2 (chromobox 2): marker via orthology, IEA based on CBX2 (Hsa)
- ddr1 (discoidin domain receptor tyrosine kinase 1): marker via orthology, IEA based on DDR1 (Hsa)
- mhc1-uba16 (major histocompatibility complex, class 1, UB alpha chain, subfamily 16, member 1): marker via orthology, IEA based on AZGP1 (Hsa)
- arpc1b (actin related protein 2/3 complex subunit 1B): marker via orthology, IEA based on ARPC1B (Hsa)
- plcg1 (phospholipase C gamma 1): marker via orthology, IEA based on PLCG1 (Hsa)
- tnf (tumor necrosis factor): marker via orthology, IEA based on Tnf (Rno)
- mhc1-uda (major histocompatibility complex, class 1, UD alpha chain): marker via orthology, IEA based on AZGP1 (Hsa)
- mhc1-uba16.3 (major histocompatibility complex, class 1, UB alpha chain, subfamily 16, member 3): marker via orthology, IEA based on AZGP1 (Hsa)
- fgfr4 (fibroblast growth factor receptor 4): implicated via orthology, IEA based on FGFR4 (Hsa)
- ada.2 (adenosine deaminase, gene 2): marker via orthology, IEA based on ADA (Hsa)
- cdc73 (cell division cycle 73): marker via orthology, IEA based on CDC73 (Hsa)
- ddr2 (discoidin domain receptor tyrosine kinase 2): implicated via orthology, IEA based on DDR2 (Hsa)
- bhlhe41 (basic helix-loop-helix family member e41): marker via orthology, IEA based on BHLHE41 (Hsa)
- LOC100490728 (major histocompatibility complex class I-related gene protein-like): marker via orthology, IEA based on AZGP1 (Hsa)
- chaf1b (chromatin assembly factor 1 subunit B): marker via orthology, IEA based on CHAF1B (Hsa)
- il6 (interleukin 6): marker via orthology, IEA based on IL6 (Hsa)
- brinp2 (BMP/retinoic acid inducible neural specific 2): implicated via orthology, IEA based on BRINP2 (Hsa)
- mhc1-uca (major histocompatibility complex, class 1, UC alpha chain): marker via orthology, IEA based on AZGP1 (Hsa)
- mhc1-uba2.2 (major histocompatibility complex, class 1, UB alpha chain, subfamily 2, member 2): marker via orthology, IEA based on AZGP1 (Hsa)
- LOC100490385 (glutathione S-transferase P 1): marker via orthology, IEA based on GSTP1 (Hsa)
- barhl2 (BarH like homeobox 2): marker via orthology, IEA based on BARHL2 (Hsa)
- junb (jun B proto-oncogene): marker via orthology, IEA based on JUNB (Hsa)
- tet2 (tet methylcytosine dioxygenase 2): marker via orthology, IEA based on TET2 (Hsa)
- met (MET proto-oncogene, receptor tyrosine kinase): marker via orthology, IEA based on MET (Hsa)
- mhc1-uba13.4 (major histocompatibility complex, class 1, UB alpha chain, subfamily 13, member 4): marker via orthology, IEA based on AZGP1 (Hsa)

Disease: oral squamous cell carcinoma
An oral cavity cancer that has material basis in squamous cells.
Identifier: DOID:0050866
Synonyms: mouth squamous cell carcinoma; OSCC
Parent terms: is a oral cavity cancer; is a Aerodigestive Tract Squamous Cell Carcinoma
